Organism: Homo sapiens
Source: Enrichr library BioPlex 2017
Set type: proteins that physically interact with the named protein or belong to its complex
Resource: http://bioplex.hms.harvard.edu/

Genes (14):
STAC, PPP2CB, IL17RB, FGL1, GLMN, BCL2L11, CNGA3, PDGFRB, ATP6V0A2, KCNA5, STAC3, IL4R, OSMR, GHITM

Set: ANKLE2
